Organism: Caenorhabditis elegans
Source: Gene Ontology annotations
Aspect: molecular function
Evidence codes: IDA direct assay

Genes annotated directly (1):
- dcs-1 (5'-(N(7)-methyl 5'-triphosphoguanosine)-;m7GpppX diphosphatase): enables, IDA PMID:19896942

GO term: adenylylsulfatase activity
Catalysis of the reaction: 5'-adenylyl sulfate + H2O = AMP + 2 H+ + sulfate.
Identifier: GO:0047627
Synonyms: adenylylsulphatase activity
Parent terms: is a hydrolase activity, acting on acid anhydrides, in sulfonyl-containing anhydrides
